SNRNP25 (Homo sapiens): relations recorded in curated interaction databases

SNRNP25 interacts with BPIFA1 (IntAct/BioGRID) [PMID 32296183]; CPSF7 (IntAct/BioGRID) [PMID 25416956, 32296183]; EFHC2 (IntAct/BioGRID) [PMID 25416956, 32296183]; ENO1 (BioGRID) [PMID 22658674]; KRT31 (IntAct/BioGRID) [PMID 25416956]; LHX3 (IntAct/BioGRID) [PMID 32296183]; LHX4 (IntAct/BioGRID) [PMID 25416956, 32296183]; LNX1 (IntAct/BioGRID) [PMID 25416956]; MOV10 (BioGRID) [PMID 22658674]; NKAPD1 (IntAct/BioGRID) [PMID 25416956]; NXF1 (BioGRID) [PMID 22658674]; OIP5 (IntAct/BioGRID) [PMID 32296183]; PDCD7 (HPRD) [PMID 15146077]; PFDN5 (IntAct/BioGRID) [PMID 32296183]; PHF5A (BioGRID) [PMID 33961781]; PICK1 (IntAct/BioGRID) [PMID 32296183]; REL (IntAct/BioGRID) [PMID 25416956, 32296183]; RNU11 (BioGRID) [PMID 15146077]; RNU12 (BioGRID) [PMID 15146077]; SF3B1 (BioGRID) [PMID 35271311]; SF3B3 (BioGRID) [PMID 35271311]; SF3B6 (BioGRID) [PMID 35271311]; SNRNP35 (BioGRID) [PMID 33961781]; SNRPB (BioGRID) [PMID 35271311]; SNRPD1 (HPRD) [PMID 15146077].
SNRNP25 interacts with SNRPD2 (BioGRID/HPRD) [PMID 15146077, 35271311]; SNRPD3 (HPRD) [PMID 15146077]; SNRPE (HPRD) [PMID 15146077]; SNRPF (BioGRID/HPRD) [PMID 15146077, 35271311]; SNRPG (HPRD) [PMID 15146077]; SRSF7 (HPRD) [PMID 15146077]; TDRKH (IntAct/BioGRID) [PMID 32296183]; TEPSIN (IntAct/BioGRID) [PMID 32296183]; TNIP2 (BioGRID) [PMID 27609421]; TRAF1 (IntAct/BioGRID) [PMID 32296183]; TRAF2 (IntAct/BioGRID) [PMID 25416956]; UBC (BioGRID) [PMID 23314748]; YBX1 (HPRD) [PMID 15146077].
SNRNP25 is in a complex with DHX15 (CORUM) [PMID 15146077]; PDCD7 (CORUM) [PMID 15146077]; PRKRIP1 (CORUM) [PMID 15146077]; PRPF8 (CORUM) [PMID 15146077]; RNPC3 (CORUM) [PMID 15146077]; SF3B1 (CORUM) [PMID 15146077]; SF3B2 (CORUM) [PMID 15146077]; SF3B3 (CORUM) [PMID 15146077]; SF3B4 (CORUM) [PMID 15146077]; SF3B5 (CORUM) [PMID 15146077]; SF3B6 (CORUM) [PMID 15146077]; SNRNP35 (CORUM) [PMID 15146077]; SNRNP48 (CORUM) [PMID 15146077]; SNRPB (CORUM) [PMID 15146077]; SNRPD1 (CORUM) [PMID 15146077]; SNRPD2 (CORUM) [PMID 15146077]; SNRPD3 (CORUM) [PMID 15146077]; SNRPE (CORUM) [PMID 15146077]; SNRPF (CORUM) [PMID 15146077]; SNRPG (CORUM) [PMID 15146077]; SRSF7 (CORUM) [PMID 15146077]; TOE1 (CORUM) [PMID 15146077]; YBX1 (CORUM) [PMID 15146077]; ZCRB1 (CORUM) [PMID 15146077]; ZMAT5 (CORUM) [PMID 15146077].
SNRNP25 is in a complex with ZRSR2 (CORUM) [PMID 15146077].